Organism: Homo sapiens
Source: Harmonizome dataset Pathway Commons Protein-Protein Interactions
Set type: interacting protein
Association: protein-protein associations from low-throughput or high-throughput protein-protein interaction data
Measurement: association by data aggregation

Genes (5):
- HGF (hepatocyte growth factor)
- UBC (ubiquitin C)
- GLP1R (glucagon like peptide 1 receptor)
- F7 (coagulation factor VII)
- HNF4A (hepatocyte nuclear factor 4 alpha)

Gene set: HPN
hepsin. This gene encodes a type II transmembrane serine protease that may be involved in diverse cellular functions, including blood coagulation and the maintenance of cell morphology. Expression of the encoded protein is associated with the growth and progression of cancers, particularly prostate cancer. The protein is cleaved into a catalytic serine protease chain and a non-catalytic scavenger receptor cysteine-rich chain, which associate via a single disulfide bond. Alternative splicing results in multiple transcript variants. [provided by RefSeq, Jan 2013] (NCBI Entrez Gene Database, 3249)
Link: http://www.ncbi.nlm.nih.gov/gene/3249
